Organism: Homo sapiens
Source: ChEA3 tissue library, fibroblast
Content: genes co-expressed with the factor in samples of this tissue

Co-expressed genes (300):
ALG14, OPRK1, MPZL3, SLC25A48, GCM1, MIR9-1HG, CD3G, HNF1B, CELF5, PPIE, ZNF688, AC083899.1, CDKL1, ZNF66, LGI1, RP11-350G24.2, GPLD1, LILRA5, RP11-628J14.1, RHD, FAM110D, MSX1, FOXB1, GPR35, SLC16A10,
RND1, KB-1980E6.2, TNIP3, PPIAL4G, NIFKP4, LMO3, PPIL6, CTD-2062F14.2, ASGR1, ADRB1, SFI1, CCNDBP1, MS4A2, NOVA1, SRGAP2B, TCEANC, AFMID, FBXO48, ATP8A2, NPFFR1, RPS3AP46, ELAPOR1, SLC26A4, ABC7-42418200C9.1, RP11-503N18.5,
CCDC170, CNR2, BCL10, MTHFD2P1, FAR2P1, FUT2, ZNF285, CELF4, RIPPLY3, POU2F3, ANKS4B, PGBD4, ZNF578, CFAP157, DAW1, DPP6, SYT12, SLC24A4, MAS1, H2BC26, MYH7B, ITGAX, SCLY, AC008686.1, ICA1L,
PEAK3, AC002429.5, GSTO2, DOK2, SIX3, TLCD2, NUGGC, ELAVL3, EMCN, ZBTB25, ADAMTS18, AC004386.4, EMX2, EMP2, MOBP, GAN, TMEM41A, HIF3A, C16orf54, SCUBE1, SERAC1, GRIA4, PSD4, ZSWIM1, GPATCH2,
AMER3, CICP27, ZNF333, SUZ12P1, MEIOC, SLC5A5, HINT3, CCL16, TBR1, TRMT9B, KCNMB1, CRB1, ADPRHL1, RP5-928E24.4, FAM76A, PCDHB1, FKBP9P1, CCNC, SPMIP5, ZNF891, PAX6, RP1-34L19.1, ADGRF1, DOCK8, BROX,
USF1, C6orf132, SIAE, TRIM72, STK31, MON1B, IL1RAPL1, SHISA9, DNAL1, SENP2, ZNF414, XKR4, RP1-296G17.3, HOOK2, SLC15A1, AC074141.3, SLC29A4, RND2, MDGA2, NDRG2, TMPRSS11B, HMGN1P14, SULT1A1, MS4A10, PCBD2,
OR8B5P, MAPKBP1, SLC30A7, ZNF320, ASRGL1, AICDA, HAUS5, ANKRD13D, LAIR1, EFR3B, EFCAB12, ZNF268, PTGIR, PCDHGB6, RP11-333E13.4, GPR157, ZNF652, CRX, ST8SIA1, TTC39C, BAG4, SLITRK2, PRKN, DLX6, FMR1,
PCDH17, SAMD12, RSRC1, BPNT1, DNAJB5P1, TEDDM1, LYPD4, FOXP2, TIPE1, LRRC37A, TRIM38, ARK2C, ANKRD62, ETV3, SKIDA1, DCAKD, AP1S3, GNPTAB, TSPAN10, HS3ST3B1, FGF18, RPS6KA6, RPLP0P2, AC091493.1, LLNLF-187D8.1,
RAD52, CCR4, PER2, ZNG1E, LTB4R, NKAP, KCNMB4, RPS6P21, SCRG1, MIGA1, DSTNP1, SRARP, ZNF527, NCKAP1L, ZNF835, RREB1, GDPGP1, U2AF1L4, SP110, KLRK1, AGBL2, ANKS1B, UBTFL11, CTD-2369P2.10, ZNF200,
METTL16, CACNA1E, C2orf68, ADNP, MARVELD3, RP11-451G4.2, TTLL9, KXD1, DCP1A, STAR, BCDIN3D, PSPN, NFATC3, CDC42SE2, NOVA2, FIS1, EYA1, SULT1C2, TDRD12, TOX4, RP5-994D16.11, TTI2, GTF2IRD2, IRF4, ACSF3,
MIA2, CRPPA, XYLT2, ZNF286B, PTAFR, KIN, DR1, FANCD2, ZNF397, MIR1915HG, NOS1AP, CSF2RA, STRIP2, SLC25A45, ODAD1, TAF8, DCUN1D3, RBFOX3, MDM4, DAAM1, SLC25A16, EXOSC6, RP11-473P24.2, BLTP3A, ERBB4,
ABCD4, AQR, PROSER3, C1orf174, ZC3H4, RP11-252A24.2, DDX25, DNASE1, RAB2B, NPHP1, PCDH9, MARCKSL1P2, MKRN9P, FGF8, IFNL3P1, LRRC4C, APOOL, ZDHHC15, RAB12, PPP1R9A, ZNF483, SPATA17, ICA1, ZFR2, ZYG11A

Transcription factor: ZNF284 (zinc finger protein 284)
